# Caroli disease

Organism: Caenorhabditis elegans
Source: Alliance of Genome Resources disease annotations
Evidence codes: IEA electronic annotation

A bile duct disease that is characterized by abnormal dilatation of the intrahepatic bile ducts.

Associated genes (2):
- dyf-2 (WD repeat-containing protein dyf-2): implicated via orthology, IEA based on WDR19 (Hsa)
- ensh-1 (Fibrinogen C-terminal domain-containing protein): marker via orthology, IEA based on Angpt2 (Rno)

Identifier: DOID:0050876
Synonyms: Caroli's disease; Carolis Disease
Parent terms: is a ciliopathy; is a choledochal cyst
